Organism: Homo sapiens
Source: Harmonizome dataset NURSA Protein-Protein Interactions
Set type: interacting protein
Association: protein-protein associations by co-occurrence of proteins in complexes recovered using IP-MS
Measurement: protein complex by immuno-precipitation followed by mass spectrometry

Genes (4):
- DDX19B (DEAD-box helicase 19B)
- CAST (calpastatin)
- H2BC3 (H2B clustered histone 3)
- PPIL3 (peptidylprolyl isomerase like 3)

Gene set: ST13
suppression of tumorigenicity 13 (colon carcinoma) (Hsp70 interacting protein). The protein encoded by this gene is an adaptor protein that mediates the association of the heat shock proteins HSP70 and HSP90. This protein has been shown to be involved in the assembly process of glucocorticoid receptor, which requires the assistance of multiple molecular chaperones. The expression of this gene is reported to be downregulated in colorectal carcinoma tissue suggesting that it is a candidate tumor suppressor gene. Alternative splicing results in multiple transcript variants encoding different isoforms. [provided by RefSeq, Jun 2013] (NCBI Entrez Gene Database, 6767)
Link: http://www.ncbi.nlm.nih.gov/gene/6767
